Organism: Mus musculus
Source: Alliance of Genome Resources disease annotations
Evidence codes: IEA electronic annotation; TAS traceable author statement

Associated genes (2):
- Tardbp (TAR DNA binding protein): marker via orthology, IEA based on TARDBP (Hsa)
- Dctn1 (dynactin 1): implicated, TAS (Dctn1<tm1.1Ytsu>) PMID:34508845 | marker via orthology, IEA based on DCTN1 (Hsa) | implicated via orthology, IEA based on DCTN1 (Hsa), DCTN1-p150 (Dme)

Disease: Perry syndrome
A syndrome characterized by parkinsonism, hypoventilation, depression, and weight loss and that has material basis in heterozygous mutation in the DCTN1 gene on chromosome 2p13.
Identifier: DOID:0060486
Synonyms: parkinsonism with alveolar hypoventilation and mental depression
Parent terms: is a autosomal dominant disease; is a Parkinsonism; is a syndrome; is a Hypoventilation
